HSP90AA4P
Homo sapiens, Enrichr library BioPlex 2017

Set type: proteins that physically interact with the named protein or belong to its complex
Resource: http://bioplex.hms.harvard.edu/

Genes (29):
PNPLA5, AKT3, RAPGEF5, FYN, SLC48A1, MAP2K2, NT5DC1, CDK9, COXFA4L2, STK35, PSKH2, CDK7, AURKB, CDKL2, SMOC1, STIP1, AURKC, TMOD4, RPS6KA5, STK32C, FGB, STK11, YES1, PRICKLE3, CDK13,
MAP3K6, SMG8, CCDC117, TRABD
